synaptic transmission, glycinergic
Rattus norvegicus, Gene Ontology annotations

The vesicular release of glycine from a presynapse, across a chemical synapse, the subsequent activation of glycine receptors at the postsynapse of a target cell (neuron, muscle, or secretory cell) and the effects of this activation on the postsynaptic membrane potential and ionic composition of the postsynaptic cytosol. This process encompasses both spontaneous and evoked release of neurotransmitter and all parts of synaptic vesicle exocytosis. Evoked transmission starts with the arrival of an action potential at the presynapse.

Identifier: GO:0060012
Synonyms: glycinergic synaptic transmission
Parent terms: is a chemical synaptic transmission
Child terms with annotated genes: glycine secretion, neurotransmission (1)
Aspect: biological process
Evidence codes: IBA biological aspect of ancestor; IDA direct assay; IEA electronic annotation; ISO sequence orthology

Genes annotated directly (4):
- Glra1 (glycine receptor, alpha 1): acts upstream of or within, ISO | involved in, IDA PMID:15574743; ISO
- Gpr39 (G protein-coupled receptor 39): acts upstream of or within, ISO
- Slc6a5 (solute carrier family 6 member 5): involved in, IBA; ISO
- Glrb (glycine receptor, beta): acts upstream of or within, ISO | involved in, IDA PMID:15574743; IBA; IEA

Further genes annotated to more specific terms (1):
- Slc6a9 (solute carrier family 6 member 9)
